Organism: Rattus norvegicus
Source: Rat Genome Database disease ontology annotations
Evidence codes: ISO sequence orthology; ISS sequence or structural similarity

Genes annotated directly (1):
- Clp1 (cleavage factor polyribonucleotide kinase subunit 1): ISO from OMIM; ISO from ClinVar PMID:25741868; ISS from MouseDO

Disease: pontocerebellar hypoplasia type 10
A pontocerebellar hypoplasia that is characterized by severe developmental delays, progressive microcephaly, spasticity and seizure, has material basis in autosomal recessive inheritance of mutation in the CLP1 gene.
Identifier: DOID:0060279
Synonyms: PCH10
Parent terms: is a pontocerebellar hypoplasia
